Set: Hepatic Vein Thrombosis
Species: Homo sapiens
Database: Enrichr library DisGeNET
Set type: genes associated with a disease
Resource: https://www.disgenet.org

Genes (14):
TET2 PC EPO PRH1 SERPINE1 MMP7 PRH2 SERPINC1 THBS1 MTHFR STMN2 F5 F2 JAK2
